# zinc export across plasma membrane

Organism: Homo sapiens
Source: Gene Ontology annotations
Aspect: biological process
Evidence codes: IDA direct assay; IEA electronic annotation; ISS sequence or structural similarity

The directed movement of zinc ions from a cell, into the extracellular region.

Genes annotated directly (3):
- SLC30A2 (solute carrier family 30 member 2): involved in, IDA PMID:19496757
- SLC30A1 (solute carrier family 30 member 1): involved in, ISS; IEA
- TMEM163 (transmembrane protein 163): involved in, IDA PMID:31697912

Identifier: GO:0140882
Synonyms: zinc ion export from cell
Parent terms: is a zinc ion transmembrane transport; is a export across plasma membrane
